GO term: GID complex
Organism: Canis lupus familiaris
Source: Gene Ontology annotations
Aspect: cellular component
Evidence codes: IBA biological aspect of ancestor; IEA electronic annotation
A protein complex with ubiquitin ligase activity that, in Saccharomyces cerevisiae, is involved in proteasomal degradation of fructose-1,6-bisphosphatase (FBPase) and phosphoenolpyruvate carboxykinase during the transition from gluconeogenic to glycolytic growth conditions. It appears to play a broader role in cellular homeostasis and development in other species.
Identifier: GO:0034657
Synonyms: C-terminal to LisH complex; CTLH complex
Parent terms: is a ubiquitin ligase complex

Genes annotated directly (4):
- GID4 (GID complex subunit 4 homolog): part of, IBA; IEA
- RANBP10 (RAN binding protein 10): part of, IBA
- WDR26 (WD repeat domain 26): part of, IBA; IEA
- RANBP9 (RAN binding protein 9): part of, IBA

Genes annotated directly: part of, IEA (4):
ARMC8, MAEA, RMND5A, RMND5B
